DECYLUBIQUINONE
Homo sapiens, Probes & Drugs

Targets (5):
- ALDH1A1 (aldehyde dehydrogenase 1 family member A1): biochemical pActivity 4.4
- FBXO3 (F-box protein 3): biochemical pActivity 5.65
- FTL (ferritin light chain): biochemical pActivity 4.55
- MAPT (microtubule associated protein tau): biochemical pActivity 4.45
- THRB (thyroid hormone receptor beta): biochemical pActivity 4.05
